Phenotype: resistance to chemicals: increased (caffeine)
Species: Candida albicans SC5314
Database: Candida Genome Database phenotype annotations
Parent terms: is a resistance to chemicals: increased

Genes whose perturbation gives this phenotype (4):
- TIP41 (Tip41p): null, homozygous diploid, classical genetics PMID:26851402
- GLN3 (nitrogen-responsive transcriptional regulator): null, homozygous diploid, systematic mutation set, strongly resistant PMID:20041210
- HMA1: null, homozygous diploid, classical genetics PMID:38587411
- STP1 (Stp1p): null, homozygous diploid, systematic mutation set, strongly resistant PMID:20041210
